Organism: Homo sapiens
Source: Enrichr library Rummagene signatures
Set type: gene sets mined from supplementary tables of open-access papers
Resource: https://rummagene.com/

Labelled up (46):
ANXA5 C3 CCN1 CHID1 COL1A2 COL3A1 COTL1 CXCL1 CXCL2 CXCL3 DCN GLUL HTRA1 IGFBP4 IGFBP7 INHBA LGALS1 LGALS3BP LOXL2 MATN2 MMP14 MYDGF MYH9 MYL9 NRP1
PDGFD PDIA4 PDIA6 PEA15 PLOD1 PLOD2 POSTN PROCR PTX3 SERPINA3 SERPINB6 SERPINE1 SERPINE2 SERPINF1 SERPINH1 SOD2 SPON2 SRPX TIMP1 TXNDC5 TXNRD1

Gene set: PMC7377892-aging-12-103384-s003..xlsx-UP-response stress-Gene Name
Study: PMC7377892
